GO term: cellular detoxification of cadmium ion
Species: Macaca mulatta
Database: Gene Ontology annotations
Description: Any process that reduces or removes the toxicity of cadmium cations in a cell. These include transport of cadmium cations away from sensitive areas and to compartments or complexes whose purpose is sequestration.
Identifier: GO:0098849
Parent terms: is a detoxification of cadmium ion; is a cellular detoxification of metal ion; part of cellular response to cadmium ion
Aspect: biological process
Evidence codes: IEA electronic annotation

Genes annotated directly (2):
- SLC11A1 (solute carrier family 11 member 1): involved in, IEA
- SLC39A8 (solute carrier family 39 member 8): involved in, IEA
